GO term: cellular detoxification of methylglyoxal
Species: Mus musculus
Database: Gene Ontology annotations
Description: Any process carried out at the cellular level that reduces or removes the toxicity of methylglyoxal. These may include chemical modification or transport of methylglyoxal away from sensitive areas and to compartments or complexes whose purpose is sequestration of the toxic substance.
Identifier: GO:0140041
Parent terms: is a cellular detoxification of aldehyde; part of cellular response to methylglyoxal
Child terms with annotated genes: methylglyoxal catabolic process (6)
Aspect: biological process
Evidence codes: IEA electronic annotation; ISO sequence orthology; ISS sequence or structural similarity

Genes annotated directly (1):
- Park7 (Parkinson disease (autosomal recessive, early onset) 7): involved in, ISS; IEA; ISO

Further genes annotated to more specific terms (5):
- Glo1 (glyoxalase 1)
- Hagh (hydroxyacyl glutathione hydrolase)
- Gatd1 (glutamine amidotransferase like class 1 domain containing 1)
- Pnkd (paroxysmal nonkinesiogenic dyskinesia)
- Haghl (hydroxyacylglutathione hydrolase-like)
